Gene list: SGK223 IDG kinase ARCHS4 coexpression
Species: Homo sapiens
Database: Enrichr library ARCHS4 IDG Coexp
Set type: genes whose expression correlates most with the named gene across public RNA-seq samples
Resource: http://amp.pharm.mssm.edu/archs4

Genes (299):
MAP7D1, AXIN1, SLC39A7, SEC16A, PCDH1, BCL9L, ZNF777, GCN1, FUS, ACIN1, TMEM250, BSG, NDST1, U2AF2, GATAD2A, HNRNPUL2, MYO1C, AKT1, SYMPK, KMT2B, PTBP1, SYVN1, TRAF4, RP11-958N24.1, INF2,
SUPT6H, FOXP4, OGFR, CARM1, NT5DC2, MMP15, AP2A2, AP1B1, LSR, DAPK3, KHSRP, EPHB4, LEMD2, ANXA6, PKM, COL18A1, ZNF316, AGRN, HS6ST1, TPCN1, SRF, POLRMT, MYO9B, FBXL19, KDM5C,
FLNA, ZBTB12, XAB2, MTA1, PTPA, BOK, POM121, LAMA5, SCRIB, ACTN1, TTYH3, PBX2, FLNB, TMEM184B, UBTF, DNAJC5, CHPF, PHC2, TNFRSF10B, SEMA7A, NEK6, YKT6, DAG1, JADE2, GPC1,
CNOT12, GANAB, ITGB5, ZC3H7B, LIMK1, LSM14B, SDF4, ANKRD52, FBRSL1, PACS1, P4HB, TRAF7, HNRNPUL2-BSCL2, WDR6, FZR1, CHMP4B, PLCG1, SMG5, ADD1, SNRNP70, SMARCD1, LRP5, GAK, ATXN2L, FCER2,
TBC1D9B, RAB35, CENPB, INTS1, NEURL4, LENG8, ATP1A1, SLC2A4RG, CAPNS1, CDC42BPB, PIEZO1, RRBP1, PGAP6, DLST, MROH1, MYH9, GLYR1, TNPO2, FBRS, ACTN4, MEGF8, ASXL1, MAPK8IP3, SREBF2, CIC,
RAI1, CPSF7, RABL6, SEPTIN9, KDM4B, BAX, RPS6KA4, PLCB3, TNRC18, PKN1, LZTS2, GNAI2, RAPGEF1, CAPN1, MOGS, CHERP, HNRNPUL1, KLC2, ARHGDIA, GNB1, TKT, PIP5K1C, PPP1R12C, EEF2, PRRC2A,
PPP1R9B, BAG6, SENP3, CLUH, TFE3, NECTIN2, EPHA2, ZMIZ2, HYOU1, FASN, PLXNA1, CLSTN1, PSMD3, LASP1, MGAT5, SPINDOC, GNB2, HTT, GRINA, ERF, PRRC2B, PLEC, EDC4, TRIM28, RAB11FIP3,
NCOR2, FGFR1, ARHGEF18, TCF3, EPS8L2, GIT1, SMPD4, SF1, FKBP10, MID1IP1, MINK1, DAB2IP, NCLN, NELFB, SCAF1, SETD1A, SPTAN1, TMEM259, CLCN7, CSNK1G2, BTBD2, TM9SF4, HNRNPL, NOMO2, CEP170B,
MPRIP, RP11-1212A22.1, FAM168B, RNF44, USP19, FSCN1, RP13-140E4.1, NFE2L1, ARFGAP1, CAPN15, MGRN1, INPPL1, SLC25A22, MKNK2, PCNX3, RAVER1, PITPNM1, NOP9, ARHGEF17, SH3GL1, AP3D1, PFKL, DVL3, WDR1, LLGL1,
EIF4G1, KLF16, WIZ, CCAR2, PPP6R1, VARS1, ZNF865, PLEKHM2, REPIN1, FLII, ISY1-RAB43, KHNYN, RUSF1, PRR12, STRN4, UBA1, DAZAP1, UPF1, SBF1, SKI, SH3BP5L, ZDHHC5, GTF3C1, DHX38, DVL1,
ANAPC2, DNM2, PLXNB2, HCFC1, SZRD1, MGAT4B, ARHGEF2, NUCB1, PRKCSH, PNPLA6, SNAPC4, ZFAND3, APP, PPAN-P2RY11, LRP10, LPCAT1, ATXN7L3, GNA12, DLGAP4, ZNF512B, SELENON, TMEM94, SLC4A2, CPSF1, REXO1,
ATN1, APH1A, DCAF15, NOMO1, LMF2, TLE5, SH3BP4, ILF3, BCAR1, SERPINH1, ZDHHC8, CLPTM1, ATP13A1, USF2, SRRM2, LMNB2, CLIP2, RPTOR, PTPN23, DOT1L, TAOK2, SIN3B, PKD1, TBC1D16
